binucleate
Mus musculus (genes given as human orthologs), Harmonizome dataset MPO Gene-Phenotype Associations

two nuclei present per cell body when one is expected; often due to failed cytokinesis (Mammalian Phenotype Ontology, MP_0003708)

Link: http://www.informatics.jax.org/searches/Phat.cgi?id=MP:0003708
Set type: phenotype
Association: gene-phenotype associations from phenotyping studies of knockout mice
Measurement: association by various assays depending on phenotype

Genes (7):
- FZR1 (fizzy and cell division cycle 20 related 1)
- GLRX3 (glutaredoxin 3)
- CTNND1 (catenin delta 1)
- DAXX (death domain associated protein)
- BIRC5 (baculoviral IAP repeat containing 5)
- SLC4A1 (solute carrier family 4 member 1 (Diego blood group))
- NEK7 (NIMA related kinase 7)
